# multicellular organism development

Organism: Mus musculus
Source: miEAA, miRPathDB GO Biological process mature

microRNAs (9):
- mmu-miR-1191b-3p
- mmu-miR-133b-3p
- mmu-miR-1901
- mmu-miR-3058-5p
- mmu-miR-3080-3p
- mmu-miR-34b-3p
- mmu-miR-501-5p
- mmu-miR-532-5p
- mmu-miR-7650-3p
